Relations of Homo sapiens SCN7A in MSigDB transcription factor motif sets, through Pathway Commons

SCN7A has its expression controlled by CDC5L; PBX1.